MP_LUMBAR_VERTEBRAL_TRANSFORMATION
Mus musculus, MSigDB 2026.2.Mm, Mammalian Phenotype Ontology

homeotic transformation of any lumbar vertebrae to adopt the fate of another vertebrae

Exact source: MP:0004616

Members (41):
- Hoxd8 (homeobox D8)
- Jarid2 (jumonji and AT-rich interaction domain containing 2)
- Gdf11 (growth differentiation factor 11)
- Hoxc10 (homeobox C10)
- Hoxa5 (homeobox A5)
- Mir196a-2 (microRNA 196a-2)
- Tasp1 (taspase, threonine aspartase 1)
- Psip1 (PC4 and SFRS1 interacting protein 1)
- Hoxc9 (homeobox C9)
- Kat2a (K(lysine) acetyltransferase 2A)
- Phc2 (polyhomeotic 2)
- Sf3b1 (splicing factor 3b, subunit 1)
- Hoxd9 (homeobox D9)
- Wnt3a (WNT family member 3A)
- Tapt1 (transmembrane anterior posterior transformation 1)
- Phc1 (polyhomeotic 1)
- Sf3b4 (splicing factor 3b, subunit 4)
- Pgap1 (post-GPI attachment to proteins 1)
- Acvr2b (activin receptor IIB)
- Hoxa10 (homeobox A10)
- Asxl2 (ASXL transcriptional regulator 2)
- Nacc1 (nucleus accumbens associated 1, BEN and BTB (POZ) domain containing)
- Fgfr1 (fibroblast growth factor receptor 1)
- Pnn (pinin)
- Mtf2 (metal response element binding transcription factor 2)
- Hoxa9 (homeobox A9)
- Ndrg2 (N-myc downstream regulated gene 2)
- Hotair (HOX transcript antisense RNA (non-protein coding))
- Kmt2a (lysine (K)-specific methyltransferase 2A)
- Dnmt3b (DNA methyltransferase 3B)
- Gt(ROSA)26Sor (gene trap ROSA 26, Philippe Soriano)
- Suz12 (SUZ12 polycomb repressive complex 2 subunit)
- Rara (retinoic acid receptor, alpha)
- E2f6 (E2F transcription factor 6)
- Bmi1 (Bmi1 proto-oncogene, polycomb ring finger)
- Pcgf2 (polycomb group ring finger 2)
- Mir196b (microRNA 196b)
- Rps7 (ribosomal protein S7)
- Rpl38 (ribosomal protein L38)
- Tert (telomerase reverse transcriptase)
- Zbtb16 (zinc finger and BTB domain containing 16)
